MP_ENLARGED_PERICARDIUM
Mus musculus, MSigDB 2026.2.Mm, Mammalian Phenotype Ontology

extended fibroserous membrane covering the heart and beginning of the great vessels

Exact source: MP:0000291

Members (37):
- Acvrl1 (activin A receptor, type II-like 1)
- Axin1 (axin 1)
- Bmp10 (bone morphogenetic protein 10)
- Cep20 (centrosomal protein 20)
- Cluap1
- Cxadr (coxsackie virus and adenovirus receptor)
- Dnttip1 (deoxynucleotidyltransferase, terminal, interacting protein 1)
- Efnb2 (ephrin B2)
- Etv6 (ets variant 6)
- F3 (coagulation factor III, tissue factor)
- Fosl1 (fos-like antigen 1)
- Foxo1 (forkhead box O1)
- Gata1 (GATA binding protein 1)
- Gata2 (GATA binding protein 2)
- Gna13 (guanine nucleotide binding protein, alpha 13)
- Jag1 (jagged 1)
- Kctd10 (potassium channel tetramerisation domain containing 10)
- Lemd3 (LEM domain containing 3)
- Mecom (MDS1 and EVI1 complex locus)
- Mideas (mitotic deacetylase associated SANT domain protein)
- Nodal (nodal growth differentiation factor)
- Nrg1 (neuregulin 1)
- Pnpla6 (patatin-like phospholipase domain containing 6)
- Ppp1r35 (protein phosphatase 1, regulatory subunit 35)
- Ptprb (protein tyrosine phosphatase receptor type B)
- Rpgrip1l (Rpgrip1-like)
- Rspo3 (R-spondin 3)
- S1pr1 (sphingosine-1-phosphate receptor 1)
- Shc1 (src homology 2 domain-containing transforming protein C1)
- Slc8a1 (solute carrier family 8 (sodium/calcium exchanger), member 1)
- Smad1 (SMAD family member 1)
- Sos1 (SOS Ras/Rac guanine nucleotide exchange factor 1)
- Spint1 (serine protease inhibitor, Kunitz type 1)
- Tcf7l1 (transcription factor 7 like 1 (T cell specific, HMG box))
- Tgfbr2 (transforming growth factor, beta receptor II)
- Xbp1 (X-box binding protein 1)
- Xiap (X-linked inhibitor of apoptosis)
